GO term: GDP binding
Species: Danio rerio
Database: Gene Ontology annotations
Description: Binding to GDP, guanosine 5'-diphosphate.
Identifier: GO:0019003
Parent terms: is a guanyl ribonucleotide binding; is a anion binding
Aspect: molecular function
Evidence codes: IEA electronic annotation; ISS sequence or structural similarity

Genes annotated directly (2):
- rragcb (Ras-related GTP binding Cb): enables, IEA
- rragd (ras-related GTP binding D): enables, IEA

Genes annotated directly: enables, ISS (4):
arl3b, nme3, rhot1a, rhot2
